Organism: Homo sapiens
Source: GenCC gene-disease validity submissions

Genes (1):
- PLEC (plectin): strong (autosomal recessive, Genomics England PanelApp); supportive (autosomal recessive, Orphanet) PMID:20052759

Disease: epidermolysis bullosa simplex 5B, with muscular dystrophy
Identifier: MONDO:0009181
